Gene group: Protein histidine phosphatases (PHP)
Species: Drosophila melanogaster
Database: FlyBase gene groups
Identifier: FBgg0001635
Parent terms: subgroup of Protein phosphatases (PPASE)

Members (4):
- CG18662 (uncharacterized protein)
- janA (janus A)
- janB (janus B)
- ocn (ocnus)
